# rno04062 Chemokine signaling pathway

Organism: Rattus norvegicus
Source: miEAA, miRWalk Pathways mature

microRNAs (4):
- rno-miR-21-5p
- rno-miR-290
- rno-miR-384-5p
- rno-miR-494-3p
